Organism: Homo sapiens
Source: Harmonizome dataset GO Biological Process Annotations 2015
Set type: biological process

Genes (378):
USP17L12 TRIB1 GRIN2A N4BP1 FHIT CDC26 KLHL22 MDM4 CSNK2A3 TRIM32 UFL1 RAB7A PSME1 PSMB1 AURKA XPO1 PLK3 GPX1 KCNE2 PSMD11 CCAR2 ODC1 UBE2V2 LRRK2 PTK2B
FYN GPLD1 PSMD4 ANAPC10 ATG4B WNT10B SNF8 USP47 BMAL1 SMAD3 AKT1 INS ESPL1 USP20 PSMD14 PSMD12 FAF1 DTHD1 MAPK15 USP17L13 ANAPC2 CDK5RAP3 DAB2IP UBC TMF1
APOE SERPINE2 PSMF1 OAZ1 SOCS5 GBA1 DAB2 USP17L18 HSP90AB1 DLGAP5 TNF USP38 USP40 PSMD10 USP34 UBE2K GGA3 TIMP2 UBB TRIM40 ATP5IF1 DVL1 ARAF NKD1 PSMC5
PSMB5 SIRT2 PSMA7 SNX33 AGAP2 USP49 PSMB8 FOXO1 UBA52 PTK2 RPS27A TPR RGP1 IL10 PSMD8 CDC6 CENPE LPCAT1 UBE2C BAG5 MYCBP2 USP16 PARK7 PRKN IL33
USP45 PSMG2 CUL1 NRDC CLU USP37 PSME3 APC EGFR GJA1 SUFU DEDD USP1 USP17L17 TIMP3 PSMA1 NSF GCLC USP17L20 ANAPC11 BUB3 SUMO3 FLNA USP48 STX5
EGF SUMO1 PSMC4 CDC16 VPS28 RNF139 UQCC2 USP28 TRIB3 PSMD1 PML USP6 CDC27 TEX14 XBP1 UBXN2A SNX1 ANAPC1 AXIN1 ADAM8 CDC23 CCNB1 PSMB7 HGS VCP
PSMD7 SEC22B USP14 PSMC3 USP18 ITCH SF3B3 OSBPL7 USP11 PKD1 PSMA2 MAD2L2 NDUFA13 CTSC ASB9 GSK3A PSMA3 CENPF SNX9 SNX12 PSMA8 USP21 SAMD9L AZIN1 PLK1
USP31 SNX3 PCSK9 TIPARP RHBDD3 USP22 TIMP1 CUL3 SERPINB12 FBXO43 HSPBP1 SOX17 STIL PINK1 UBE3A FMN2 NELL1 C4BPA DNAAF4 CBLB CSNK2A2 UBQLN4 GLMN DDRGK1 WNT1
NUB1 PSMB6 PSME4 TRIB2 ZFAND2A PSMB2 ANAPC5 USP17L19 FURIN CSNK2A1 BBS7 RHBDF1 USP29 TNFRSF1B PBK MYLIP OPHN1 GIPC1 NKD2 CDK1 EGLN2 SOCS4 PSME2 TTK PSMB10
USP15 UBXN1 CDC20 TRIM39 PACSIN3 CSNK1D USP30 TAF1 USP24 OAZ2 USP4 IRAK3 USP44 FBXL5 USP3 CCDC22 SH3D19 USP2 PDCL3 PRKACA PRKCG NEDD4L SMURF1 WAC PSMB3
RAD23A CHEK2 PPP2CA NEDD4 FZR1 RAD23B BUB1 SHH CUL4B PSMA6 IER3 MAD2L1 GRIN2C PSMA5 ANXA2 RB1 TIMP4 GSK3B PSMC2 NDFIP1 BUB1B SMC5 TAF9 PSMA4 BARD1
CAV3 VIP KEAP1 PRICKLE1 MAD1L1 USP26 PSMD2 DISC1 USP10 PTPN3 PSMB11 HFE SMAD4 RIC1 UBE2E1 NEK6 BANP FBXO22 TRIM67 NSMCE2 ZNF207 TLK2 USP17L21 PSMD5 ADAM9
USP7 SORL1 USP17L5 GGA1 IFNG GPC3 USP8 SOX9 USP33 USP9X PSMD9 USP51 USP17L10 PSMD6 ATG7 UCHL5 USP35 USP25 NRG1 CEBPA GNA12 WNT5A PSMB4 HERPUD1 PSEN1
STUB1 PSMD3 PIAS1 USP13 PSMC6 SKP1 CDC42 RNF180 RACK1 CDKN1B PTEN GABARAPL2 USP17L22 USP32 DACT1 ATRAID USP36 PSMC1 RELA MDM2 PLK2 BTRC COMMD1 AZIN2 ADRA2A
USP17L11 FBXO5 C4BPB UBE2D1 ANAPC7 SMAD7 RCHY1 USP19 BAG6 OAZ3 ATM TNFAIP3 USP5 USP17L2 IL1B ANAPC4 PSMD13 USP9Y PSMB9 FBXW7 CST3 SENP1 NOS2 COP1 SVIP
SUMO2 USP43 USP42

Set: regulation of protein catabolic process
Any process that modulates the frequency, rate or extent of the chemical reactions and pathways resulting in the breakdown of a protein by the destruction of the native, active configuration, with or without the hydrolysis of peptide bonds. (Gene Ontology, GO_0042176)
Link: http://amigo.geneontology.org/amigo/term/GO:0042176
